GO term: protein localization to lipid droplet
Species: Drosophila melanogaster
Database: Gene Ontology annotations
Description: A process in which a protein is transported to, or maintained in, a location on or within a lipid droplet.
Identifier: GO:1990044
Synonyms: protein localisation to adiposome; protein localisation to lipid body; protein localisation to lipid droplet; protein localisation to lipid particle; protein localization to adiposome; protein localization to lipid body
Parent terms: is a protein localization to organelle
Aspect: biological process
Evidence codes: IBA biological aspect of ancestor; IMP mutant phenotype

Genes annotated directly (3):
- Lsd-1 (Lipid storage droplet-1): involved in, IMP PMID:22505614
- Rdh1 (Retinol dehydrogenase 1): involved in, IMP (has input Lsd-2) PMID:35132760
- AMPKalpha (AMP-activated protein kinase alpha subunit): involved in, IBA
